# regulation of action potential

Organism: Canis lupus familiaris
Source: Gene Ontology annotations
Aspect: biological process
Evidence codes: IEA electronic annotation

Any process that modulates the frequency, rate or extent of action potential creation, propagation or termination. This typically occurs via modulation of the activity or expression of voltage-gated ion channels.

Genes annotated directly: involved in, IEA (4):
KCNB1 KCNAB2 KCNK16 CD36

Further genes annotated to more specific terms (22):
- KCNE3 (potassium voltage-gated channel subfamily E regulatory subunit 3)
- DLG1 (discs large MAGUK scaffold protein 1)
- PKP2 (plakophilin 2)
- DSG2 (desmoglein 2)
- DSC2 (desmocollin 2)
- HCN4 (hyperpolarization activated cyclic nucleotide gated potassium channel 4)
- NPY2R (neuropeptide Y receptor Y2)
- RYR2 (ryanodine receptor 2)
- UNC80 (unc-80 homolog, NALCN channel complex subunit)
- CAV1 (caveolin 1)
- GBA1 (glucosylceramidase beta 1)
- RNF207 (ring finger protein 207)
- DSP (desmoplakin)
- GJA5 (gap junction protein alpha 5)
- KCNK9 (potassium two pore domain channel subfamily K member 9)
- NALF1 (NALCN channel auxiliary factor 1)
- CASQ2 (calsequestrin 2)
- NPS (neuropeptide S)
- SLC4A3 (solute carrier family 4 member 3)
- KCNK3 (potassium two pore domain channel subfamily K member 3)
- CTNNA3 (catenin alpha 3)
- CAV3 (caveolin 3)

Identifier: GO:0098900
Parent terms: is a regulation of membrane potential; is a regulation of biological process
Regulates: regulates action potential
Child terms with annotated genes: negative regulation of action potential (1); positive regulation of action potential (2); regulation of cardiac muscle cell action potential (12); regulation of membrane repolarization during action potential (4); regulation of neuronal action potential (4); regulation of action potential firing rate (2)
